# main axon (GO:0044304)

Organism: Caenorhabditis elegans
Source: WormEnrichr library Coexpression Predicted GO Cellular Component 2018
Set type: genes predicted for the term from their co-expression with genes already linked to it

Genes (200):
abts-3, acr-12, acr-15, acr-19, acr-2, amt-2, amt-3, avr-14, avr-15, B0198.3, bam-2, cal-4, camt-1, casy-1, cccp-1, cdk-14, cdkl-1, ceh-14, ceh-18, ceh-23, ceh-24, cfi-1, cha-1, che-12, che-3,
cho-1, ckk-1, clh-2, cmk-1, cpx-1, ctbp-1, cwp-5, daf-38, daf-5, deg-3, des-2, dgk-1, dkf-2, dop-1, dop-2, dop-3, dop-5, dop-6, dyc-1, dyn-1, egl-2, egl-21, egl-23, egl-3, egl-36,
egl-47, exc-7, F43C9.2, feh-1, gar-1, gar-2, gar-3, gcy-18, gcy-8, glc-3, glc-4, glr-1, gnrr-4, gpa-2, gpa-3, gpa-7, hda-4, hif-1, hlh-30, ida-1, inpp-1, ins-1, jnk-1, K09E9.4, K11H12.9,
kin-2, kin-29, kin-36, klp-13, klp-4, klu-1, klu-2, lad-2, lev-10, lfi-1, lgc-30, lgc-35, lgc-37, lgc-38, lgc-39, lgc-4, lgc-41, lgc-46, lgc-50, lgc-55, lgc-56, lgc-57, lgc-58, lim-4, lim-9,
lin-14, lite-1, lron-14, madf-9, mapk-15, mca-3, mec-17, mec-3, mec-4, mec-7, mef-2, mgl-2, mgl-3, mod-1, molo-1, mpz-1, ncx-4, ncx-5, nhr-6, nlg-1, nmr-1, npr-1, npr-16, npr-18, npr-26,
npr-27, npr-28, npr-3, npr-4, odr-10, odr-2, osm-10, pag-3, pcdr-1, pef-1, plx-2, ptl-1, ptp-1, qui-1, rab-3, rig-3, rpm-1, sad-1, saeg-1, scd-2, seb-3, sem-4, ser-2, ser-3, ser-4,
ser-7, shw-1, slo-2, sng-1, sol-1, ssu-1, sta-1, sulp-1, svh-5, syg-1, T08G11.3, tax-6, tba-5, tbc-16, tbc-8, tmc-1, trk-1, trp-1, trp-2, tsp-7, twk-17, twk-29, twk-39, twk-43, twk-7,
tyra-2, tyra-3, ubc-17, ubc-21, unc-1, unc-10, unc-103, unc-104, unc-16, unc-17, unc-18, unc-25, unc-31, unc-4, unc-46, unc-49, unc-58, unc-64, unc-73, unc-77, unc-79, unc-80, unc-86, zfh-2, zyx-1
